Organism: Homo sapiens
Source: DisGeNET, all sources
Class: Disease or Syndrome

Score 0.3 or more (15):
CYP17A1 NR0B1 CYP19A1 LEP LEPR SLC29A3 CGB3 FSHB GNRH1 GNRHR LHB POLD1 PRL TAC3 TACR3

Score 0.1 to 0.3 (47):
- LHCGR (luteinizing hormone/choriogonadotropin receptor)
- NR5A1 (nuclear receptor subfamily 5 group A member 1)
- LMNA (lamin A/C)
- SRY (sex determining region Y)
- DCAF17 (DDB1 and CUL4 associated factor 17)
- MCM9 (minichromosome maintenance 9 homologous recombination repair factor)
- SOHLH1 (spermatogenesis and oogenesis specific basic helix-loop-helix 1)
- AHSG (alpha 2-HS glycoprotein)
- BMPR1B (bone morphogenetic protein receptor type 1B)
- CYB5A (cytochrome b5 type A)
- TYMP (thymidine phosphorylase)
- FANCA (FA complementation group A)
- FANCC (FA complementation group C)
- FANCD2 (FA complementation group D2)
- FANCE (FA complementation group E)
- FANCB (FA complementation group B)
- GALT (galactose-1-phosphate uridylyltransferase)
- GATA4 (GATA binding protein 4)
- GNAS (GNAS complex locus)
- ITGB6 (integrin subunit beta 6)
- MAP3K1 (mitogen-activated protein kinase kinase kinase 1)
- MRE11 (MRE11 double strand break repair nuclease)
- PMM2 (phosphomannomutase 2)
- POLG (DNA polymerase gamma, catalytic subunit)
- SCP2 (sterol carrier protein 2)
- SOX9 (SRY-box transcription factor 9)
- VAMP7 (vesicle associated membrane protein 7)
- WT1 (WT1 transcription factor)
- ALMS1 (ALMS1 centrosome and basal body associated protein)
- CLPP (caseinolytic mitochondrial matrix peptidase proteolytic subunit)
- CTDP1 (CTD phosphatase 1)
- BMP15 (bone morphogenetic protein 15)
- POLR1C (RNA polymerase I and III subunit C)
- POLR3A (RNA polymerase III subunit A)
- ZFPM2 (zinc finger protein, FOG family member 2)
- AMACR (alpha-methylacyl-CoA racemase)
- COQ2 (coenzyme Q2, polyprenyltransferase)
- RRM2B (ribonucleotide reductase regulatory TP53 inducible subunit M2B)
- DHH (desert hedgehog signaling molecule)
- WWOX (WW domain containing oxidoreductase)
- RIN2 (Ras and Rab interactor 2)
- SAMD9 (sterile alpha motif domain containing 9)
- POLR3B (RNA polymerase III subunit B)
- TWNK (twinkle mtDNA helicase)
- DMRT3 (doublesex and mab-3 related transcription factor 3)
- SIL1 (SIL1 nucleotide exchange factor)
- MGME1 (mitochondrial genome maintenance exonuclease 1)

Score below 0.1, mostly text-mined (18):
BRD2, FSHR, POMC, AMH, BGLAP, APOA1, FOXL2, MT-ATP6, PTH, PTHLH, REN, SHOX, MAMLD1, NUP107, MCM8, SHANK3, MPLKIP, NF1P1

Disease: Primary hypogonadism
UMLS: C0948896
